Disease: Prominent sternum
Species: Homo sapiens
Database: DisGeNET, all sources
UMLS: C1846433
Class: Finding

Score 0.1 to 0.3 (8):
- ARSB (arylsulfatase B)
- BMP2 (bone morphogenetic protein 2)
- GALNS (galactosamine (N-acetyl)-6-sulfatase)
- GATA6 (GATA binding protein 6)
- GLB1 (galactosidase beta 1)
- WNT7A (Wnt family member 7A)
- ZFPM2 (zinc finger protein, FOG family member 2)
- DYM (dymeclin)
